Organism: Xenopus laevis
Source: Gene Ontology annotations
Aspect: biological process
Evidence codes: IEA electronic annotation

Genes annotated directly (3):
- primpol.L (primase and DNA directed polymerase L homeolog): acts upstream of or within, IEA
- rev1.L (REV1, DNA directed polymerase L homeolog): acts upstream of or within, IEA
- rev1.S (REV1, DNA directed polymerase S homeolog): acts upstream of or within, IEA

GO term: error-prone translesion synthesis
The conversion of DNA-damage induced single-stranded gaps into large molecular weight DNA after replication by using a specialized DNA polymerase or replication complex to insert a defined nucleotide across the lesion. This process does not remove the replication-blocking lesions and causes an increase in the endogenous mutation level. For example, in E. coli, a low fidelity DNA polymerase, pol V, copies lesions that block replication fork progress. This produces mutations specifically targeted to DNA template damage sites, but it can also produce mutations at undamaged sites.
Identifier: GO:0042276
Synonyms: mutagenic PRR
Parent terms: is a translesion synthesis
